Compound: SB-590885-AAD
Species: Homo sapiens
Database: DSigDB
Evidence: kinase inhibitor profiling, GSK panel

Targets (1):
- BRAF (B-Raf proto-oncogene, serine/threonine kinase): 9.9% of control activity at 1uM; 11.2% of control activity at 1uM
